# venous tributary occlusion of retina

Organism: Xenopus tropicalis
Source: Alliance of Genome Resources disease annotations
Evidence codes: IEA electronic annotation

An obstruction occurring within any of the branches of the central retinal vein.

Associated genes (2):
- serpinf1 (serpin peptidase inhibitor, clade F (alpha-2 antiplasmin, pigment epithelium derived factor), member 1): marker via orthology, IEA based on SERPINF1 (Hsa)
- itga2 (integrin subunit alpha 2): implicated via orthology, IEA based on ITGA2 (Hsa)

Identifier: DOID:13514
Synonyms: branch retinal occlusion; Branch Retinal Vein Occlusion; Branch retinal vein thrombosis; BRVO; BRVT; BVO
Parent terms: is a retinal vein occlusion; is a retinal vascular occlusion
